Organism: Sus scrofa
Source: Gene Ontology annotations
Aspect: biological process
Evidence codes: IBA biological aspect of ancestor

Genes annotated directly (3):
- ND5 (NADH dehydrogenase subunit 5): involved in, IBA
- NDUFS7 (NADH:ubiquinone oxidoreductase core subunit S7): involved in, IBA
- ND4 (NADH dehydrogenase subunit 4): involved in, IBA

GO term: electron transport coupled proton transport
The transport of protons against an electrochemical gradient, using energy from electron transport.
Identifier: GO:0015990
Parent terms: is a energy coupled proton transmembrane transport, against electrochemical gradient
